# PKCA/Prkca

Organism: Rattus norvegicus
Source: PTMsigDB
Category: kinase substrate sites curated by PhosphoSitePlus

Substrates and sites (60):
- Adcy6 (adenylate cyclase 6): S10
- Add1 (adducin 1): S724
- Add3 (adducin 3): S692
- Akt1 (AKT serine/threonine kinase 1): S473
- App (amyloid beta precursor protein): S730
- Atp1a1 (ATPase Na+/K+ transporting subunit alpha 1): S16; S23
- Caly (calcyon neuron-specific vesicular protein): S169
- Camk2a (calcium/calmodulin-dependent protein kinase II alpha): T286
- Ceacam1 (CEA cell adhesion molecule 1): S503
- Cebpa (CCAAT/enhancer binding protein alpha): S248
- Cebpb (CCAAT/enhancer binding protein beta): S240
- Cnr1 (cannabinoid receptor 1): S317
- Dnm1 (dynamin 1): S795
- Fshr (follicle stimulating hormone receptor): T469; T471
- Fxyd1 (FXYD domain-containing ion transport regulator 1): S83; S88
- Gabrb1 (gamma-aminobutyric acid type A receptor subunit beta1): S434
- Gabrg2 (gamma-aminobutyric acid type A receptor subunit gamma 2): S381
- Gap43 (growth associated protein 43): S41
- Gja1 (gap junction protein, alpha 1): S368; S369; S262
- Glp1r (glucagon-like peptide 1 receptor): S432; S431
- Gpm6a (glycoprotein m6a): T10; S267
- Gria2 (glutamate ionotropic receptor AMPA type subunit 2): S697; S863; S661; S880
- Grin1 (glutamate ionotropic receptor NMDA type subunit 1): S897; S890; S896
- Grin2a (glutamate ionotropic receptor NMDA type subunit 2A): S1416
- Grm1 (glutamate metabotropic receptor 1): T695
- Grm5 (glutamate metabotropic receptor 5): S901
- Hist3h2ba (histone cluster 3, H2ba): S14
- Hmgcr (3-hydroxy-3-methylglutaryl-CoA reductase): S871
- Irs1 (insulin receptor substrate 1): S612
- Kcnc1 (potassium voltage-gated channel subfamily C member 1): S503
- Kcnj3 (potassium inwardly-rectifying channel, subfamily J, member 3): S185
- Kcnj5 (potassium inwardly-rectifying channel, subfamily J, member 5): S191
- Kcnk10 (potassium two pore domain channel subfamily K member 10): S359; S326
- Mat1a (methionine adenosyltransferase 1A): T342
- Myf6 (myogenic factor 6): S221; S220; T99
- Nfe2l2 (NFE2 like bZIP transcription factor 2): S40
- Oprm1 (opioid receptor, mu 1): T370
- P15127: T1376
- P30009: S156; S163; S152
- Pam (peptidylglycine alpha-amidating monooxygenase): S937
- Pebp1 (phosphatidylethanolamine binding protein 1): S153
- Pitpna (phosphatidylinositol transfer protein, alpha): S166; T59
- Pld1 (phospholipase D1): S561; S2; T147
- Podxl (podocalyxin-like): S415
- Polb (DNA polymerase beta): S44; S55
- Prkca (protein kinase C, alpha): S657
- Q02294: S896; S898; S802
- Q63099: S481; S488
- Q99JE6: S1105
- Q99N77: S714
- Sdc2 (syndecan 2): S187; S188
- Slc18a3 (solute carrier family 18 member A3): S480
- Snap23 (synaptosome associated protein 23): S160; S95; S120
- Snap25 (synaptosome associated protein 25): T138; S187
- Stxbp1 (syntaxin binding protein 1): S306; S313
- Syt1 (synaptotagmin 1): T112
- Tnni3 (troponin I3, cardiac type): S43; S23; S24; S45
- Trpv1 (transient receptor potential cation channel, subfamily V, member 1): S800; S502
- Vasp (vasodilator-stimulated phosphoprotein): S154
- XP_006230684: T145; S135; S172
